retinal metabolic process
Rattus norvegicus, Gene Ontology annotations

The chemical reactions and pathways involving retinal, a compound that plays an important role in the visual process in most vertebrates. In the retina, retinal combines with opsins to form visual pigments. Retinal is one of the forms of vitamin A.

Identifier: GO:0042574
Synonyms: retinal metabolism; retinaldehyde metabolic process; retinaldehyde metabolism
Parent terms: is a retinoid metabolic process; is a aldehyde metabolic process; is a olefinic compound metabolic process
Aspect: biological process
Evidence codes: IBA biological aspect of ancestor; IDA direct assay; IEA electronic annotation; IMP mutant phenotype; ISO sequence orthology; ISS sequence or structural similarity

Genes annotated directly (12):
- Rpe65 (retinoid isomerohydrolase RPE65): acts upstream of or within, ISO | involved in, IMP PMID:21785167; IBA
- Sdr16c5 (short chain dehydrogenase/reductase family 16C, member 5): involved in, IBA; IEA; ISO
- Rbp4 (retinol binding protein 4): acts upstream of or within, ISO
- Bco1 (beta-carotene oxygenase 1): acts upstream of or within, ISO | involved in, ISS; IBA; ISO
- Bco2 (beta-carotene oxygenase 2): acts upstream of or within, ISO | involved in, IBA
- Rdh10 (retinol dehydrogenase 10): involved in, IEA; ISO
- Dhrs4 (dehydrogenase/reductase 4): acts upstream of or within, ISO | involved in, IBA
- Cyp1b1 (cytochrome P450, family 1, subfamily b, polypeptide 1): involved in, ISS; ISO
- Rdh11 (retinol dehydrogenase 11): acts upstream of or within, ISO
- Aldh1a2 (aldehyde dehydrogenase 1 family, member A2): acts upstream of or within, ISO
- Akr1b10 (aldo-keto reductase family 1 member B10): involved in, IDA PMID:20709016
- Akr1b15 (aldo-keto reductase family 1 member B15): involved in, IDA PMID:20709016

Genes annotated directly: involved in, ISO (6):
Abca4 Akr1c1 Akr1c3 Aldh1a3 Aldh8a1 Rdh13
